Organism: Homo sapiens
Source: miEAA, GO Annotations indirect mature

microRNAs (64):
- hsa-miR-105-5p
- hsa-miR-1182
- hsa-miR-1200
- hsa-miR-129-5p
- hsa-miR-1297
- hsa-miR-197-3p
- hsa-miR-1976
- hsa-miR-203a-5p
- hsa-miR-26a-5p
- hsa-miR-26b-5p
- hsa-miR-3159
- hsa-miR-3184-3p
- hsa-miR-329-3p
- hsa-miR-362-3p
- hsa-miR-3672
- hsa-miR-374a-5p
- hsa-miR-374b-5p
- hsa-miR-375-3p
- hsa-miR-3941
- hsa-miR-3978
- hsa-miR-412-3p
- hsa-miR-4258
- hsa-miR-4279
- hsa-miR-4324
- hsa-miR-4329
- hsa-miR-4465
- hsa-miR-452-3p
- hsa-miR-4520-2-3p
- hsa-miR-4520-3p
- hsa-miR-4529-3p
- hsa-miR-4676-5p
- hsa-miR-4686
- hsa-miR-4701-5p
- hsa-miR-4707-3p
- hsa-miR-4722-3p
- hsa-miR-4740-3p
- hsa-miR-4798-3p
- hsa-miR-487a-5p
- hsa-miR-487b-5p
- hsa-miR-515-3p
- hsa-miR-544b
- hsa-miR-552-3p
- hsa-miR-5689
- hsa-miR-5700
- hsa-miR-575
- hsa-miR-586
- hsa-miR-603
- hsa-miR-6504-3p
- hsa-miR-6727-3p
- hsa-miR-6747-3p
- hsa-miR-6754-3p
- hsa-miR-6767-3p
- hsa-miR-6768-5p
- hsa-miR-6778-3p
- hsa-miR-6858-3p
- hsa-miR-6864-3p
- hsa-miR-6869-5p
- hsa-miR-6870-3p
- hsa-miR-7151-3p
- hsa-miR-764
- hsa-miR-7850-5p
- hsa-miR-7853-5p
- hsa-miR-8485
- hsa-miR-873-3p

microRNA set: epithelial tube morphogenesis (GO:0060562)
